Set: H3K27ac_CH12.LX_mm9_1 (part 2 of 3)
Species: Mus musculus (genes given as human orthologs)
Database: Harmonizome dataset ENCODE Histone Modification Site Profiles
Set type: histone modification site profile
Association: gene-histone modification site profile associations by modification of histone near gene in cell line
Measurement: histone DNA-binding by ChIP-seq

Genes, continued:
H3C4, H3C6, H3C7, H3C8, H4C1, H4C11, H4C12, H4C13, H4C14, H4C16, H4C2, H4C3, H4C4, H4C6, H4C8, H4C9, H6PD, HAAO, HACD2, HACD3, HACE1, HACL1, HACL2, HADHA, HADHB,
HAGH, HAGHL, HAPSTR1, HARBI1, HARS1, HARS2, HAT1, HAUS2, HAUS3, HAUS4, HAUS6, HAUS8, HAX1, HBP1, HBS1L, HCCS, HCFC1, HCFC1R1, HCFC2, HCST, HDAC1, HDAC10, HDAC2, HDDC2, HDGF,
HDHD2, HDIP1, HDLBP, HEATR3, HEATR5A, HEATR5B, HEATR6, HECTD1, HECTD3, HEG1, HELB, HELLS, HELQ, HELZ, HELZ2, HEMK1, HEMK2, HERC1, HERC3, HERC4, HERC6, HERPUD1, HERPUD2, HES1, HES6,
HES7, HEXA, HEXB, HEXD, HEXIM1, HEXIM2, HGH1, HHEX, HIC1, HIC2, HIF1A, HIF1AN, HIGD1A, HIGD2A, HIKESHI, HILPDA, HINT1, HINT3, HIP1R, HIPK1, HIPK3, HIRA, HIRIP3, HIVEP1, HIVEP2,
HIVEP3, HK2, HLA-A, HLA-DMB, HLA-DOB, HLA-DQA1, HLA-DQB1, HLA-DRA, HLA-DRB5, HLA-E, HLA-G, HLTF, HM13, HMBOX1, HMBS, HMCES, HMG20A, HMGA1, HMGB1, HMGB2, HMGB3, HMGCR, HMGN1, HMGN2, HMGN5,
HMGXB3, HMGXB4, HMMR, HMOX1, HMOX2, HMX2, HNRNPA0, HNRNPA1, HNRNPA2B1, HNRNPA3, HNRNPAB, HNRNPC, HNRNPD, HNRNPDL, HNRNPF, HNRNPH1, HNRNPH2, HNRNPH3, HNRNPK, HNRNPL, HNRNPLL, HNRNPM, HNRNPR, HNRNPU, HNRNPUL1,
HNRNPUL2, HOMER1, HOMEZ, HOOK2, HOOK3, HOXA1, HOXA3, HOXC4, HOXD4, HP1BP3, HPGDS, HPRT1, HPS1, HPS3, HPS5, HPS6, HRAS, HS2ST1, HSCB, HSD17B11, HSD17B12, HSF1, HSF2BP, HSH2D, HSP90AB1,
HSP90B1, HSPA13, HSPA14, HSPA2, HSPA4, HSPA4L, HSPA5, HSPA8, HSPA9, HSPB6, HSPBAP1, HSPD1, HSPE1, HSPH1, HTATSF1, HTRA2, HUS1, HUS1B, HUWE1, HVCN1, HYAL3, HYCC1, HYI, HYLS1, HYOU1,
HYPK, IAH1, IARS1, IARS2, IBA57, IBTK, ICAM1, ICAM4, ICAM5, ICE2, ICMT, ID3, IDH1, IDH3B, IDH3G, IDI1, IDNK, IDUA, IER2, IER3, IER3IP1, IER5, IFFO1, IFI16, IFI27L1,
IFI30, IFI35, IFIH1, IFITM2, IFNAR1, IFNAR2, IFNGR1, IFNGR2, IFRD1, IFT122, IFT140, IFT172, IFT20, IFT25, IFT27, IFT38, IFT46, IFT80, IGBP1, IGF2BP3, IGF2R, IGFALS, IGFBP2, IGHMBP2, IGSF8,
IK, IKBIP, IKBKE, IKBKG, IKZF3, IKZF5, IL10, IL10RB, IL12B, IL12RB1, IL13, IL15, IL15RA, IL17RA, IL18BP, IL21R, IL23A, IL2RA, IL2RB, IL2RG, IL3RA, IL40, IL4I1, IL5RA, IL6,
ILF2, ILF3, ILK, ILRUN, IMMP1L, IMMT, IMP3, IMP4, IMPA1, IMPA2, IMPACT, IMPDH1, IMPDH2, INAFM1, INCENP, ING1, ING2, ING3, ING4, ING5, INHBE, INIP, INKA2, INO80, INO80C,
INO80D, INO80E, INPP1, INPP5B, INPP5K, INPPL1, INSIG1, INSL6, INTS12, INTS13, INTS14, INTS15, INTS3, INTS4, INTS5, INTS6, INTS6L, INTS7, INTS8, INTS9, INVS, IP6K1, IPMK, IPO11, IPO13,
IPO4, IPO5, IPO7, IPO8, IPO9, IQCB1, IQCC, IQCE, IQGAP1, IQGAP3, IRAG2, IRAK1, IRAK1BP1, IRAK2, IRAK3, IRAK4, IREB2, IRF1, IRF2, IRF2BP1, IRF2BP2, IRF2BPL, IRF3, IRF7, IRF9,
IRGM, IRGQ, IRS2, ISCA1, ISCU, ISG15, ISG20, ISG20L2, ISOC1, IST1, ISY1, ITCH, ITFG1, ITFG2, ITGA3, ITGA4, ITGA6, ITGAL, ITGAV, ITGB1, ITGB1BP1, ITGB3BP, ITGB5, ITIH1, ITM2B,
ITPA, ITPK1, ITPKB, ITPKC, ITPR1, ITPR2, ITPR3, ITPRID2, ITPRIP, ITPRIPL1, ITSN1, ITSN2, IVNS1ABP, IWS1, JAGN1, JAK1, JAK2, JAK3, JAML, JARID2, JCHAIN, JDP2, JMJD4, JMJD6, JMJD7,
JMJD8, JMY, JOSD1, JPT1, JPT2, JPX, JRK, JTB, JUN, JUND, KANSL1, KANSL1L, KANSL2, KARS1, KAT14, KAT2B, KAT5, KAT6B, KAT7, KAT8, KATNAL1, KATNB1, KATNIP, KAZALD1, KBTBD2,
KBTBD3, KBTBD4, KBTBD7, KCMF1, KCNA7, KCNH2, KCNMB3, KCNN4, KCNQ1OT1, KCNQ5, KCTD11, KCTD12, KCTD15, KCTD18, KCTD20, KCTD9, KDELR1, KDELR2, KDM1A, KDM2B, KDM3A, KDM3B, KDM4A, KDM4B, KDM4D,
KDM5A, KDM5B, KDM5C, KDM6A, KDM6B, KDM7A, KDM8, KDSR, KEAP1, KGD4, KHDC4, KHDRBS1, KHNYN, KHSRP, KIAA0040, KIAA0232, KIAA0319L, KIAA0586, KIAA0825, KIAA1143, KIDINS220, KIF11, KIF15, KIF18A, KIF18B,
KIF1B, KIF20A, KIF20B, KIF21B, KIF22, KIF23, KIF24, KIF2A, KIF2C, KIF3B, KIF4A, KIF5B, KIF9, KIFBP, KIFC1, KIN, KIZ, KLC1, KLC2, KLC4, KLF1, KLF10, KLF11, KLF13, KLF16,
KLF6, KLF7, KLHDC1, KLHDC10, KLHDC2, KLHDC3, KLHL11, KLHL12, KLHL15, KLHL17, KLHL18, KLHL20, KLHL24, KLHL26, KLHL27, KLHL28, KLHL42, KLHL7, KLHL9, KMO, KMT2A, KMT2C, KMT2E, KMT5A, KMT5B,
KMT5C, KNL1, KNTC1, KPNA1, KPNA2, KPNA3, KPNA4, KPNA6, KPNB1, KPTN, KRCC1, KRI1, KRIT1, KRR1, KRT222, KRTAP9-3, KRTCAP2, KSR2, KTI12, KTN1, KXD1, KYNU, L2HGDH, L3MBTL2, L3MBTL3,
LACC1, LACTB, LACTB2, LAGE3, LALBA, LAMC1, LAMP2, LAMTOR1, LAMTOR2, LAMTOR3, LAMTOR4, LANCL2, LAPTM4A, LAPTM5, LARP1, LARP1B, LARP4B, LARP7, LARS1, LAS1L, LASP1, LAT2, LATS1, LAX1, LBH,
LBR, LCA5, LCK, LCMT2, LCORL, LCP1, LCP2, LDB1, LDHA, LDLR, LEF1, LEKR1, LEMD2, LEMD3, LENG1, LENG8, LENG9, LEO1, LEPROT, LETM1, LETM2, LETMD1, LGALS1, LGALS3BP, LGALS8,
LGR4, LIAS, LIG1, LIG3, LIG4, LIMD1, LIME1, LIMS1, LIN28B, LIN37, LIN52, LIN54, LIN7C, LIN9, LINS1, LIPT2, LITAF, LLGL1, LLPH, LMAN1, LMAN2, LMAN2L, LMBR1L, LMBRD1, LMF2,
LMLN, LMNB1, LMO4, LNPEP, LOC100129361, LOC100505767, LOC102288414, LOC81691, LONP1, LONP2, LONRF1, LPAR2, LPAR6, LPCAT3, LPCAT4, LPGAT1, LPXN, LRBA, LRCH3, LRCH4, LRIG2, LRP1, LRP10, LRP11, LRP8,
LRRC1, LRRC14, LRRC20, LRRC24, LRRC25, LRRC28, LRRC32, LRRC40, LRRC41, LRRC42, LRRC46, LRRC47, LRRC56, LRRC57, LRRC58, LRRC59, LRRC61, LRRC63, LRRC73, LRRC75A, LRRC8A, LRRC8D, LRRIQ3, LRRK1, LRSAM1,
LRTOMT, LRWD1, LSM1, LSM10, LSM12, LSM14A, LSM2, LSM4, LSM6, LSP1, LST1, LTA, LTA4H, LTAP1, LTB, LTN1, LTO1, LTV1, LUC7L, LUC7L2, LUC7L3, LUZP1, LXN, LY6K, LY75,
LY86, LY9, LY96, LYL1, LYN, LYPLA1, LYPLA2, LYRM1, LYRM2, LYRM4, LYRM7, LYSET, LYSMD1, LYSMD2, LYSMD3, LYST, LZIC, LZTR1, LZTS2, M6PR, MACIR, MACO1, MAD1L1, MAD2L1, MAD2L1BP,
MAD2L2, MADCAM1, MADD, MAEA, MAF1, MAFF, MAGEB3, MAGED1, MAGEH1, MAGOH, MAGT1, MAIP1, MAK16, MALAT1, MALSU1, MALT1, MAML1, MAN1A1, MAN1A2, MAN1B1, MAN2A1, MAN2A2, MAN2C1, MANBAL, MANEA,
MANF, MAP10, MAP1S, MAP2K1, MAP2K2, MAP2K3, MAP2K5, MAP2K7, MAP3K1, MAP3K10, MAP3K11, MAP3K12, MAP3K14, MAP3K2, MAP3K3, MAP3K4, MAP3K5, MAP3K7, MAP3K8, MAP4, MAP4K1, MAP4K2, MAP4K5, MAP7D1, MAPDA,
MAPK1, MAPK14, MAPK1IP1L, MAPK3, MAPK6, MAPK8IP3, MAPKAPK2, MAPKAPK3, MAPKAPK5, MARCHF5, MARCHF6, MARCHF7, MARCKS, MARCKSL1, MARF1, MARK2, MARK3, MARS1, MARS2, MAST3, MASTL, MAT2A, MAT2B, MATCAP1, MATN1,
MATR3, MAU2, MAVS, MAX, MAZ, MBD1, MBD2, MBD3, MBD4, MBD5, MBD6, MBLAC2, MBNL1, MBNL2, MBNL3, MBOAT7, MBTD1, MBTPS1, MBTPS2, MCAT, MCCC1, MCCC2, MCL1, MCM10, MCM2,
MCM3, MCM3AP, MCM4, MCM5, MCM6, MCM7, MCM8, MCM9, MCMBP, MCOLN3, MCPH1, MCRS1, MCTS1, MCUR1, MDC1, MDFIC, MDH1, MDH2, MDM2, MDM4, MDN1, ME1, ME2, MEA1, MEAF6,
MEAK7, MECP2, MED1, MED11, MED12, MED13, MED13L, MED14, MED15, MED16, MED17, MED18, MED19, MED20, MED21, MED22, MED25, MED28, MED29, MED30, MED31, MED7, MED8, MEF2A, MELK,
MEMO1, MEN1, MEPCE, MESD, METAP1, METAP1D, METAP2, METTL1, METTL14, METTL16, METTL17, METTL18, METTL21A, METTL23, METTL25, METTL25B, METTL26, METTL3, METTL4, METTL5, METTL6, METTL8, METTL9, MEX3A, MEX3B,
MEX3C, MFAP1, MFAP3, MFN2, MFNG, MFSD11, MFSD12, MFSD2A, MGA, MGAT2, MGAT4A, MGAT4B, MGAT5, MGLL, MGME1, MGST2, MIA2, MIB1, MIB2, MICAL1, MICOS10, MICOS13, MICU2, MICU3, MID1IP1,
MIDEAS, MIDN, MIEF2, MIER1, MIER3, MIF, MIF4GD, MIIP, MILR1, MIMS1, MINDY1, MINDY2, MINPP1, MIOS, MIPEP, MIPOL1, MIR148A, MIR155, MIR17, MIR17HG, MIR18A, MIR191, MIR19A, MIR20A, MIR219A1,
MIR22HG, MIR23A, MIR24-2, MIR26B, MIR27A, MIR2861, MIR29C, MIR330, MIR34A, MIR3960, MIR423, MIR425, MIR484, MIR5100, MIR718, MIR760, MIR762, MIR9-2, MIR92A1, MIRLET7I, MIS12, MIS18BP1, MISO1, MITD1, MITF,
MIX23, MKI67, MKKS, MKNK1, MKRN1, MKRN2, MKS1, MLEC, MLF2, MLH1, MLH3, MLKL, MLLT1, MLLT10, MLST8, MLX, MLXIP, MMAA, MMACHC, MMADHC, MMD, MMS19, MMS22L, MMUT, MNAT1,
MND1, MNS1, MNT, MOAP1, MOB1A, MOB1B, MOB3B, MOB3C, MOB4, MOCS3, MOGS, MON1B, MORC2, MORC3, MORF4L1, MORF4L2, MORN1, MORN2, MOSPD1, MOSPD2, MOSPD3, MOV10, MPC1, MPC2, MPDU1,
MPHOSPH6, MPHOSPH8, MPHOSPH9, MPLKIP, MPND, MPP4, MPPE1, MPST, MPV17, MPZL2, MPZL3, MR1, MRE11, MREG, MRFAP1, MRGBP, MRI1, MRM1, MRM2, MROH8, MRPL1, MRPL10, MRPL11, MRPL13, MRPL14,
MRPL17, MRPL18, MRPL2, MRPL20, MRPL21, MRPL23, MRPL24, MRPL27, MRPL3, MRPL30, MRPL32, MRPL33, MRPL35, MRPL38, MRPL4, MRPL40, MRPL41, MRPL42, MRPL43, MRPL44, MRPL45, MRPL46, MRPL47, MRPL48, MRPL49,
MRPL51, MRPL52, MRPL53, MRPL54, MRPL57, MRPL58, MRPL9, MRPS10, MRPS11, MRPS12, MRPS14, MRPS15, MRPS16, MRPS18B, MRPS18C, MRPS21, MRPS23, MRPS26, MRPS27, MRPS28, MRPS30, MRPS31, MRPS34, MRPS35, MRPS5,
MRPS7, MRRF, MRTO4, MS4A1, MSANTD2, MSH2, MSH3, MSH5, MSH6, MSI2, MSL1, MSL2, MSL3, MSMO1, MSN, MSRB2, MST1, MSTO1, MT3, MTA2, MTA3, MTARC2, MTBP, MTCH1, MTCH2,
MTCP1, MTDH, MTERF2, MTERF3, MTF1, MTFMT, MTFP1, MTFR1, MTFR2, MTG1, MTHFD1, MTHFD1L, MTHFD2, MTHFD2L, MTHFR, MTHFS, MTIF2, MTIF3, MTMR1, MTMR14, MTMR2, MTMR3, MTMR4, MTMR9, MTNAP1,
MTO1, MTPAP, MTPN, MTREX, MTRF1, MTRF1L, MTRFR, MTTP, MTX1, MTX2, MTX3, MUS81, MUTYH, MVB12A, MVB12B, MVD, MVP, MXD3, MXI1, MXRA8, MYADM, MYB, MYBL1, MYBL2, MYBPH,
MYC, MYCBP2, MYD88, MYDGF, MYG1, MYH9, MYL11, MYL12A, MYL12B, MYL4, MYL6, MYL6B, MYNN, MYO19, MYO1G, MYO5A, MYO9A, MYO9B, MYPOP, MYSM1, MZB1, MZT1, N4BP1, N4BP2, N4BP2L1,
N4BP2L2, NAA10, NAA15, NAA16, NAA20, NAA25, NAA30, NAA38, NAA40, NAA50, NAA60, NAA80, NAAA, NAB2, NABP1, NABP2, NACA, NACC1, NADK, NAE1, NAGK, NAGPA, NAIF1, NAMPT, NANOG,
NANP, NAP1L1, NAP1L2, NAP1L4, NAPA, NAPEPLD, NAPG, NAPSA, NARF, NARS1, NARS2, NASP, NAT10, NAT8, NAT9, NAXD, NAXE, NBAS, NBEAL1, NBN, NBR1, NCAPD2, NCAPD3, NCAPG, NCAPG2,
NCAPH, NCAPH2, NCBP1, NCBP2, NCBP3, NCDN, NCF2, NCF4, NCK1, NCKAP1L, NCOA1, NCOA2, NCOA3, NCOA4, NCOA5, NCOA7, NCOR1, NCSTN, NDC1, NDC80, NDE1, NDEL1, NDFIP1, NDFIP2, NDOR1,
NDST1, NDUFA1, NDUFA11, NDUFA13, NDUFA2, NDUFA3, NDUFA5, NDUFA7, NDUFAB1, NDUFAF1, NDUFAF2, NDUFAF3, NDUFAF5, NDUFAF6, NDUFAF7, NDUFAF8, NDUFB10, NDUFB11, NDUFB2, NDUFB5, NDUFB6, NDUFB7, NDUFB8, NDUFB9, NDUFC2,
NDUFS1, NDUFS2, NDUFS3, NDUFS4, NDUFS5, NDUFS6, NDUFS7, NDUFS8, NDUFV2, NEAT1, NECAP1, NECAP2, NEDD4, NEDD8, NEDD9, NEK1, NEK11, NEK2, NEK4, NEK6, NEK7, NEK9, NELFA, NELFB, NELFE,
NEMF, NEMP1, NEMP2, NEU1, NEU3, NEURL2, NEURL4, NFAT5, NFATC1, NFATC2, NFE2L1, NFE2L2, NFIL3, NFKB1, NFKB2, NFKBIB, NFKBID, NFKBIE, NFKBIL1, NFKBIZ, NFS1, NFU1, NFX1, NFXL1, NFYA,
NFYB, NGDN, NGLY1, NGRN, NHEJ1, NHERF1, NHLRC2, NHLRC3, NHP2, NIBAN1, NIBAN3, NIN, NINJ1, NINJ2, NIP7, NIPA2, NIPBL, NIPSNAP2, NISCH, NIT1, NIT2, NKAIN1, NKAP, NKAPD1, NKIRAS1,
NKIRAS2, NKRF, NKTR, NLN, NLRP1, NLRX1, NMD3, NME1, NME2, NME3, NME6, NME7, NMI, NMNAT1, NMNAT3, NMRAL1, NMRK1, NMT1, NNT, NOA1, NOAZFP, NOCT, NOL11, NOL12, NOL7,
NOL8, NOL9, NOLC1, NONO, NOP10, NOP14, NOP16, NOP2, NOP53, NOP56, NOP58, NOP9, NOS2, NOSIP, NOTCH1, NOXA1, NOXO1, NOXRED1, NPAT, NPC1, NPEPL1, NPEPPS, NPLOC4, NPM1, NPM3,
NPSR1, NPTN, NQO1, NQO2, NR1D2, NR1H2, NR2C1, NR2C2, NR2C2AP, NR4A2, NRARP, NRBF2, NRBP1, NRDC, NREP, NRF1, NRM, NRP1, NRP2, NRROS, NSA2, NSF, NSL1, NSMAF, NSMCE3,
NSMCE4A, NSRP1, NSUN2, NSUN3, NSUN4, NT5C3A, NT5DC1, NT5DC3, NT5M, NTAN1, NTNG2, NTSR2, NUB1, NUBP1, NUCB1, NUCKS1, NUCLEOLIN, NUDC, NUDCD1, NUDCD2, NUDCD3, NUDT1, NUDT16, NUDT16L1, NUDT18,
NUDT19, NUDT2, NUDT21, NUDT22, NUDT3, NUDT4, NUDT5, NUDT6, NUDT8, NUDT9, NUF2, NUFIP1, NUFIP2, NUMA1, NUP153, NUP155, NUP160, NUP188, NUP205, NUP210, NUP35, NUP42, NUP43, NUP50, NUP54,
NUP58, NUP62, NUP85, NUP88, NUP93, NUP98, NUPR2, NUS1, NUSAP1, NUTF2, NVL, NXF1, NXPE3, NXT2, OARD1, OAT, OAZ1, OBI1, OCEL1, OCIAD1, OCIAD2, ODAD3, ODAD4, ODC1, ODF2,
ODF2L, ODR4, OFD1, OGA, OGDH, OGFOD1, OGFOD2, OGFOD3, OGFR, OGG1, OGT, OIP5, OLFML2A, OLFML3, OMA1, OOSP1, OPA1, OPA3, OPTN, OR51F2, ORAI1, ORAI2, ORAI3, ORC1, ORC2,
ORC3, ORC4, ORC5, ORC6, ORM1, ORMDL1, ORMDL3, OSBP, OSBPL11, OSBPL7, OSBPL8, OSCAR, OSER1, OSGEP, OSGEPL1, OSGIN2, OSM, OST4, OSTC, OSTF1, OSTM1, OTUB1, OTUD4, OTUD5, OTUD7B,
OTULIN, OXA1L, OXCT1, OXLD1, OXNAD1, OXSM, OXSR1, P2RX1, P2RX3, P2RX4, P2RY10, P2RY12, P2RY13, P4HA1, P4HB, PA2G4, PABIR1, PABIR2, PABPC1, PABPN1, PACC1, PACRG, PACS1, PACSIN1, PACSIN2,
PAF1, PAFAH1B1, PAFAH1B2, PAFAH1B3, PAGR1, PAICS, PAIP1, PAIP2, PAIP2B, PAK1IP1, PAK2, PALB2, PAM16, PAN2, PAN3, PANK1, PANK2, PANK3, PANK4, PAOX, PAPOLA, PAPOLG, PARD6A, PARD6G, PARK7,
PARL, PARN, PARP1, PARP10, PARP11, PARP14, PARP16, PARP3, PARP4, PARP9, PARS2, PARVG, PATL1, PAXBP1, PAXIP1, PAXX, PBDC1, PBK, PBRM1, PBX2, PBX3, PBX4, PBXIP1, PCBD1, PCBD2,
PCBP1, PCBP2, PCBP4, PCCA, PCCB, PCDH17, PCED1A, PCED1B, PCF11, PCGF1, PCGF2, PCGF5, PCGF6, PCID2, PCIF1, PCK2, PCLAF, PCM1, PCMT1, PCMTD1, PCNA, PCNP, PCNT, PCNX1, PCNX3,
PCSK7, PCYOX1, PCYOX1L, PCYT2, PDAP1, PDCD1, PDCD10, PDCD2, PDCD2L, PDCD4, PDCD5, PDCD6, PDCD6IP, PDCD7, PDCL, PDE12, PDE3B, PDE7A, PDE8A, PDF, PDGFA, PDHA1, PDHB, PDHX, PDIA3,
PDIA4, PDIK1L, PDK3, PDLIM2, PDLIM5, PDP2, PDPK1, PDS5A, PDS5B, PDSS1, PDSS2, PDXDC1, PDZD11, PDZD8, PEA15, PEAK1, PEDS1, PELI1, PELO, PER1, PET117, PEX1, PEX11B, PEX12, PEX13,
PEX2, PEX26, PEX3, PEX6, PEX7, PFAS, PFDN2, PFDN5, PFDN6, PFKFB1, PFKFB3, PFKFB4, PFKL, PFKM, PFKP, PGAM1, PGAM5, PGAP3, PGAP6, PGD, PGGHG, PGGT1B, PGK1, PGLS, PGM2,
PGM3, PGP, PGPEP1, PGRMC1, PGRMC2, PHACTR4, PHAF1, PHB2, PHC1, PHC3, PHF10, PHF12, PHF13, PHF14, PHF19, PHF20, PHF21A, PHF21B, PHF5A, PHF6, PHF7, PHF8, PHIP, PHKB, PHKG2,
PHLDA1, PHLDA3, PHLPP1, PHOSPHO2, PHPT1, PHRF1, PHTF1, PHTF2, PHYH, PHYHD1, PI4K2A, PI4K2B, PI4KA, PI4KB, PIAS1, PIAS2, PIAS3, PIAS4, PIBF1, PICALM, PICK1, PIDD1, PIGB, PIGC, PIGF,
PIGG, PIGK, PIGL, PIGM, PIGN, PIGO, PIGP, PIGS, PIGT, PIGU, PIGV, PIGW, PIGX, PIH1D1, PIH1D2, PIK3AP1, PIK3C2A, PIK3CA, PIK3CD, PIK3CG, PIK3R1, PIK3R2, PIK3R3, PIK3R6, PIKFYVE,
PIM1, PIM2, PIM3, PINK1, PINLYP, PINX1, PIP4K2A, PIP4K2B, PIP4P1, PIP4P2, PIP5K1A, PIP5K1C, PITHD1, PITPNA, PITPNM1, PJA1, PJA2, PKD1, PKMYT1, PKN1, PKN2, PKN3, PKNOX1, PLA2G12A, PLA2G15,
PLA2G4A, PLAA, PLAAT3, PLAGL2, PLB1, PLBD2, PLCB2, PLCD3, PLCG1, PLCG2, PLCL2, PLD4, PLEK, PLEKHA2, PLEKHA3, PLEKHA4, PLEKHB2, PLEKHF2, PLEKHG2, PLEKHH2, PLEKHJ1, PLEKHM1, PLEKHM2, PLEKHM3, PLEKHO1,
PLEKHO2, PLIN2, PLIN3, PLK1, PLK2, PLK3, PLK4, PLOD3, PLP2, PLPBP, PLPP1, PLPP5, PLRG1, PLSCR1, PLSCR2, PLSCR3, PLXDC1, PLXNB2, PLXNC1, PLXND1, PM20D2, PMAIP1, PMEL, PMEPA1, PMF1,
PML, PMM1, PMM2, PMPCA, PMS1, PMS2, PNISR, PNKD, PNKP, PNN, PNO1, PNP, PNPLA2, PNPLA7, PNPLA8, PNPO, PNRC1, PNRC2, POC1A, POC1B, PODNL1, POFUT1, POFUT4, POGLUT1, POGZ,
POLA1, POLA2, POLD1, POLD2, POLD3, POLD4, POLDIP3, POLE, POLE2, POLE3, POLE4, POLG, POLG2, POLH, POLI, POLK, POLM, POLN, POLR1A, POLR1C, POLR1H, POLR1HASP, POLR2A, POLR2B, POLR2C,
POLR2E, POLR2G, POLR2H, POLR2I, POLR2M, POLR3B, POLR3C, POLR3D, POLR3E, POLR3F, POLR3G, POLR3GL, POLR3H, POM121, POMGNT1, POMK, POMP, POMT1, POMT2, PON2, POP1, POP7, POR, POT1, POU2AF1,
POU2AF2, POU2F1, POU4F1, PPA1, PPA2, PPAN, PPARGC1B, PPAT, PPCDC, PPCS, PPDPF, PPFIA3, PPFIBP2, PPHLN1, PPIA, PPIB, PPID, PPIE, PPIG, PPIH, PPIL1, PPIL2, PPIL3, PPIL4, PPIP5K2,
PPM1A, PPM1B, PPM1D, PPM1F, PPM1G, PPM1J, PPM1K, PPM1L, PPM1M, PPME1, PPOX, PPP1CA, PPP1CB, PPP1CC, PPP1R10, PPP1R11, PPP1R12A, PPP1R12C, PPP1R14B, PPP1R15A, PPP1R15B, PPP1R16A, PPP1R21, PPP1R35, PPP1R36,
PPP1R37, PPP1R3F, PPP1R8, PPP1R9B, PPP2CA, PPP2CB, PPP2R1A, PPP2R2A, PPP2R2D, PPP2R3C, PPP2R5A, PPP2R5B, PPP2R5C, PPP2R5E, PPP3CA, PPP3CB, PPP3CC, PPP3R1, PPP4C, PPP4R1, PPP4R2, PPP4R3A, PPP4R3B, PPP6C, PPP6R1,
PPP6R2, PPP6R3, PPRC1, PPTC7, PPWD1, PQBP1, PRADC1, PRAF2, PRAG1, PRAMEF8, PRC1, PRCC, PRCP, PRDM1, PRDM15, PRDM2, PRDM4, PRDM9, PRDX1, PRDX2, PRDX3, PRDX4, PRDX5, PRDX6, PREB,
PRELID3A, PRELID3B, PREP, PREPL, PREX1, PRIM1, PRIM2, PRIMPOL, PRKAB1, PRKACA, PRKACB, PRKAG1, PRKAR1A, PRKAR2A, PRKCD, PRKCE, PRKCI, PRKCSH, PRKD2, PRKDC, PRKN, PRKRIP1, PRKX, PRMT1, PRMT2,
PRMT2IP, PRMT3, PRMT5, PRMT6, PRMT7, PRMT9, PRORP, PROSER1, PROX2, PRP4K, PRPF18, PRPF19, PRPF3, PRPF31, PRPF38A, PRPF38B, PRPF39, PRPF4, PRPF40A, PRPF6, PRPF8, PRPS2, PRPSAP1, PRR11, PRR12,
PRR13, PRR14, PRR14L, PRR3, PRRC2A, PRRC2C, PRRG2, PRRG4, PRUNE1, PRXL2C, PSAPL1, PSAT1, PSD, PSD4, PSEN1, PSENEN, PSIP1, PSKH1, PSMA1, PSMA2, PSMA3, PSMA4, PSMA5, PSMA6, PSMA7,
PSMB1, PSMB10, PSMB2, PSMB3, PSMB4, PSMB5, PSMB7, PSMB8, PSMB9, PSMC1, PSMC2, PSMC3, PSMC3IP, PSMC5, PSMC6, PSMD1, PSMD10, PSMD11, PSMD12, PSMD13, PSMD14, PSMD2, PSMD3, PSMD4, PSMD5,
PSMD7, PSMD8, PSME1, PSME2, PSME3, PSME3IP1, PSMF1, PSMG2, PSMG3, PSMG4, PSPC1, PSPH, PSRC1, PSTK, PSTPIP1, PTAR1, PTBP1, PTBP2, PTBP3, PTCD1, PTCD2, PTCD3, PTCH1, PTDSS1, PTEN,
PTGER4, PTGES2, PTGES3, PTGES3L, PTGIR, PTGR2, PTGR3, PTMA, PTOV1, PTP4A1, PTP4A2, PTPA, PTPMT1, PTPN1, PTPN11, PTPN12, PTPN2, PTPN22, PTPN23, PTPN4, PTPN6, PTPN7, PTPN9, PTPRC, PTPRJ,
PTPRS, PTPRVP, PTRH1, PTRH2, PTRHD1, PTS, PTTG1IP, PUF60, PUM1, PUM2, PUM3, PURA, PURB, PURG, PUS1, PUS10, PUS7L, PUSL1, PVALB, PVR, PVT1, PWP1, PWP2, PWWP2A, PXMP2,
PYCARD, PYCR2, PYCR3, PYGO2, PYM1, PYROXD1, PYURF, QARS, QDPR, QKI, QRICH1, QRSL1, QSER1, QTGAL, QTRT1, R3HDM1, RAB10, RAB11A, RAB11B, RAB11FIP1, RAB11FIP2, RAB12, RAB14, RAB18, RAB19,
RAB1A, RAB1B, RAB20, RAB21, RAB23, RAB27A, RAB28, RAB2A, RAB2B, RAB30, RAB33B, RAB35, RAB39A, RAB3A, RAB3GAP1, RAB40C, RAB43, RAB4B, RAB5A, RAB5B, RAB5C, RAB5IF, RAB6A, RAB8A, RAB8B,
RAB9A, RABAC1, RABEP1, RABEP2, RABGAP1, RABGAP1L, RABGEF1, RABGGTA, RABGGTB, RABIF, RABL3, RABL6, RAC1, RAC2, RACGAP1, RACK1, RAD1, RAD17, RAD18, RAD21, RAD23A, RAD23B, RAD50, RAD51, RAD51AP1,
RAD51B, RAD51C, RAD52, RAD54B, RAD9A, RAD9B, RAF1, RAI1, RALA, RALBP1, RALGAPA1, RALGPS1, RALGPS2, RALY, RAMAC, RAN, RANBP1, RANBP10, RANBP2, RANBP3, RANBP9, RANGAP1, RAP1A, RAP1B, RAP1GDS1,
RAP2A, RAP2C, RAPGEF3, RAPGEF6, RAPH1, RARS1, RARS2, RASA1, RASA2, RASAL1, RASAL3, RASGRF2, RASGRP2, RASGRP3, RASL10A, RASSF2, RASSF3, RASSF6, RAVER1, RB1, RB1CC1, RBAK, RBBP4, RBBP5, RBBP6,
RBBP7, RBCK1, RBKS, RBL1, RBL2, RBM10, RBM12, RBM12B, RBM14, RBM15, RBM15B, RBM17, RBM18, RBM22, RBM25, RBM26, RBM27, RBM3, RBM33, RBM38, RBM39, RBM4, RBM43, RBM45, RBM47,
RBM48, RBM4B, RBM5, RBM6, RBM7, RBMX, RBMX2, RBMXL1, RBPMS, RBSN, RBX1, RC3H1, RC3H2, RCBTB1, RCBTB2, RCC1, RCC1L, RCC2, RCCD1, RCE1, RCHY1, RCN1, RCN2, RCOR1, RCOR2,
RCOR3, RCSD1, RDH10, RDH13, RDH14, RDM1, RDX, RECQL, RECQL4, REEP5, REL, RELA, RELB, RELCH, RENBP, REPIN1, RER1, RERE, RESF1, REST, RETREG2, RETREG3, RETSAT, REV1, REV3L
